# epigenetic regulation of gene expression

Organism: Schizosaccharomyces pombe
Source: Gene Ontology annotations
Aspect: biological process
Evidence codes: IBA biological aspect of ancestor; IEA electronic annotation; IMP mutant phenotype; NAS non-traceable author statement

A process that modulates the frequency, rate or extent of gene expression through chromatin remodeling either by modifying higher order chromatin fiber structure, nucleosomal histones, or cytosine methylation of DNA. Once established, this regulation may be maintained over many cell divisions. It can also be heritable in the absence of the instigating signal.

Genes annotated directly (11):
- rhp6 (ubiquitin-conjugating enzyme E2 2): involved in, IMP PMID:17363370; NAS PMID:17363370
- brl1 (histone H2B-K119 ubiquitin ligase complex (HULC) subunit, ubiquitin-protein ligase E3 Brl1): involved in, IMP PMID:17363370; NAS PMID:17363370
- clr3 (class 2 histone deacetylase Clr3): involved in, IMP PMID:16079916; IBA
- hos2 (class 1 histone deacetylase Hos2): involved in, IMP PMID:16079916; IBA
- dpb4 (DNA polymerase epsilon subunit Dpb4): involved in, IMP PMID:29109278; IMP PMID:39094570
- clr6 (class 1 histone deacetylase Clr6): involved in, IMP PMID:16079916
- shf1 (histone H2B-K119 ubiquitin ligase complex (HULC) subunit Shf1): involved in, IMP PMID:17363370; NAS PMID:17363370
- mrc1 (claspin): involved in, IMP PMID:39094570
- dpb3 (DNA polymerase epsilon Dpb3): involved in, IMP PMID:29109278; IMP PMID:39094570
- sir2 (histone deacetylase, Sirtuin family, NAD-dependent Sir2): involved in, IMP PMID:16079916
- brl2 (histone H2B-K119 ubiquitin ligase complex (HULC) subunit, ubiquitin-protein ligase E3 Brl2): involved in, IMP PMID:17363370; NAS PMID:17363370

Genes annotated directly: involved in, IEA (11):
- bdf1 (Swr1 complex bromodomain subunit Bdf1)
- bdf2 (bromodomain-containing protein)
- chp2 (heterochromatin (HP1) family chromodomain protein Chp2)
- gcn5 (SAGA complex histone acetyltransferase catalytic subunit Gcn5)
- ino80 (chromatin-remodeling ATPase Ino80)
- lid2 (Lid2 complex histone demethylase subunit Lid2)
- msc1 (Swr1 complex histone demethylase subunit Msc1)
- rsc1 (RSC complex bromodomain subunit Rsc1)
- snf22 (SWI/SNF ATP-dependent chromatin remodeler Snf22)
- spt7 (SAGA complex bromodomain subunit Spt7)
- swi6 (heterochromatin (HP1) family chromodomain protein Swi6)

Complexes and other annotated entities (1):
- Histone H2B ubiquitin ligase complex: involved in, NAS PMID:17363370

Further genes annotated to more specific terms (153):
abo1, abo2, act1, ada2, aes1, ago1, alp13, alp5, arb1, arb2, arp42, arp5, arp6, arp8, arp9, asf1, ash2, atf1, cdc20, chp1, cid12, clr1, clr2, clr4, clr5,
cph1, cph2, cti6, cul4, cwf10, dcr1, dep1, dsh1, epe1, ers1, fft1, fft2, fft3, hap2, hat1, hfi1, hht1, hht2, hht3, hif2, hrp1, hrp3, hrr1, hst2, hst4,
hta1, hta2, iec1, iec3, iec5, ies2, ies4, ies6, iss1, iss10, laf1, laf2, leo1, lsd1, lsd2, mit1, mmi1, mst2, mtl1, mug165, nap1, ngg1, nht1, nrl1, nts1,
paf1, pcr1, phf1, phf2, php3, php5, pht1, png3, pob3, prp10, prp39, prw1, pst1, pst2, pst3, rad25, raf1, raf2, rbx1, rdp1, red1, rik1, rpb2, rrp8, rsc4,
rsc58, rsc7, rsc9, rxt2, rxt3, sdc1, sds3, seb1, set1, set3, sfh1, sgf11, sgf29, sgf73, shg1, snf21, snf30, snf5, snf59, snt1, sol1, spf1, SPOM_SPAC4H3.06, spt16, spt20,
spt3, spt8, ssr1, ssr2, ssr3, ssr4, stc1, sus1, swc2, swc3, swc4, swc5, swd1, swd2, swd3, swr1, taf10, taf12, taf5, taf6, taf9, tas3, tfg3, tra1, tri1,
ubp8, vps71, yaf9

Identifier: GO:0040029
Synonyms: regulation of gene expression, epigenetic
Parent terms: is a chromatin remodeling; is a regulation of gene expression
Child terms with annotated genes: negative regulation of gene expression, epigenetic (90); positive regulation of gene expression, epigenetic (93)
